Organism: Danio rerio
Source: FishEnrichr library GO Biological Process 2018
Set type: genes annotated to a Gene Ontology biological process

Genes (53):
- rab3aa (RAB3A, member RAS oncogene family, a)
- cdc42 (cell division cycle 42)
- rab3c (RAB3C, member RAS oncogene family)
- zgc:154093 (zgc:154093)
- rab31 (RAB31, member RAS oncogene family)
- rhof (ras homolog family member F)
- rab30 (RAB30, member RAS oncogene family)
- rnd1b (Rho family GTPase 1b)
- ift22 (intraflagellar transport 22 homolog (Chlamydomonas))
- ift27 (intraflagellar transport 27 homolog (Chlamydomonas))
- rab4a (RAB4a, member RAS oncogene family)
- rhoaa (ras homolog gene family, member Aa)
- eps8l3a (EPS8 signaling adaptor L3a)
- rab25a (RAB25, member RAS oncogene family a)
- rhoq (ras homolog family member Q)
- rab36 (RAB36, member RAS oncogene family)
- rab44 (RAB44, member RAS oncogene family)
- rhoab (ras homolog gene family, member Ab)
- rab41 (RAB41, member RAS oncogene family)
- rac2 (Rac family small GTPase 2)
- eps8l1b (EPS8 signaling adaptor L1b)
- rhot2 (ras homolog family member T2)
- ksr2 (kinase suppressor of ras 2)
- rab35a (RAB35, member RAS oncogene family a)
- rab25b (RAB25, member RAS oncogene family b)
- rhoh (ras homolog family member H)
- rab11a (RAB11a, member RAS oncogene family)
- mapkapk5 (MAPK activated protein kinase 5)
- rab11al (RAB11a, member RAS oncogene family, like)
- cdc42l2 (cell division cycle 42 like 2)
- rab40c (RAB40c, member RAS oncogene family)
- rab3b (RAB3B, member RAS oncogene family)
- rnd2 (Rho family GTPase 2)
- rab11bb (RAB11B, member RAS oncogene family, b)
- si:ch211-133l11
- rnd1a (Rho family GTPase 1a)
- setdb1b (SET domain bifurcated histone lysine methyltransferase 1b)
- zgc:101559 (zgc:101559)
- rab11ba (RAB11B, member RAS oncogene family, a)
- rab43 (RAB43, member RAS oncogene family)
- rab7a (RAB7a, member RAS oncogene family)
- rac3b (Rac family small GTPase 3b)
- setdb1a (SET domain bifurcated histone lysine methyltransferase 1a)
- rhov (ras homolog family member V)
- pak6b (p21 protein (Cdc42/Rac)-activated kinase 6b)
- rab40b (RAB40B, member RAS oncogene family)
- rhoj (ras homolog family member J)
- rac3a (Rac family small GTPase 3a)
- rab2a (RAB2A, member RAS oncogene family)
- eps8l3b (EPS8 signaling adaptor L3b)
- rhoac (ras homolog gene family, member Ac)
- si:dkey-34d22
- eps8a (EGFR pathway substrate 8, signaling adaptor a)

Set: rab35b
